Organism: Gallus gallus
Source: miEAA, miRTarBase mature

microRNAs (2):
- gga-miR-199-5p
- gga-miR-23b-5p

microRNA set: NFIA
